Gene list: postsynaptic membrane assembly
Species: Homo sapiens
Database: Harmonizome dataset GO Biological Process Annotations 2023
Description: The aggregation, arrangement and bonding together of a set of components to form a postsynaptic membrane, a specialized area of membrane facing the presynaptic membrane on the tip of the nerve ending and separated from it by a minute cleft (the synaptic cleft). (Gene Ontology, GO_0097104)
Link: http://amigo.geneontology.org/amigo/term/GO_0097104
Set type: biological process
Association: gene-biological process associations from curated gene annotations
Measurement: association by literature curation

Genes (8):
NRXN2, NLGN2, LRP4, NLGN4X, NLGN4Y, NRXN1, NLGN1, NLGN3
